Phenotype: Freckling
Species: Homo sapiens
Database: Human Phenotype Ontology gene annotations
Description: The presence of an increased number of freckles, small circular spots on the skin that are darker than the surrounding skin because of deposits of melanin.
Identifier: HP:0001480
Parent terms: is a Abnormal skin pigmentation
Child terms with annotated genes: Axillary freckling (4); Inguinal freckling (6)

Genes with this phenotype in their diseases (44):
- TERF2IP (TERF2 interacting protein): Familial melanoma (ORPHA:618, frequent)
- NBN (nibrin): Nijmegen breakage syndrome (ORPHA:647, occasional)
- PORCN (porcupine O-acyltransferase): Focal dermal hypoplasia (ORPHA:2092, frequent)
- XPC (XPC complex subunit, DNA damage recognition and repair factor): xeroderma pigmentosum group C (OMIM:278720, 2/4); Xeroderma pigmentosum (ORPHA:910, very frequent)
- AP3D1 (adaptor related protein complex 3 subunit delta 1): X-linked recessive ocular albinism (ORPHA:54, frequent)
- CDH3 (cadherin 3): Hypotrichosis with juvenile macular degeneration (ORPHA:1573, occasional)
- TERT (telomerase reverse transcriptase): Familial melanoma (ORPHA:618, frequent)
- LZTR1 (leucine zipper like post translational regulator 1): Familial isolated café-au-lait macules (ORPHA:2678, occasional)
- DDB2 (damage specific DNA binding protein 2): Xeroderma pigmentosum (ORPHA:910, very frequent)
- SOX18 (SRY-box transcription factor 18): hypotrichosis-lymphedema-telangiectasia-renal defect syndrome (OMIM:137940)
- NF1 (neurofibromin 1): neurofibromatosis type 1 (OMIM:162200, 146/224); 17q11 microdeletion syndrome (ORPHA:97685, very frequent)
- GPR143 (G protein-coupled receptor 143): X-linked recessive ocular albinism (ORPHA:54, frequent)
- ERCC6 (ERCC excision repair 6, chromatin remodeling factor): UV-sensitive syndrome 1 (OMIM:600630, 1/1)
- KAT6A (lysine acetyltransferase 6A): autosomal dominant intellectual disability-craniofacial anomalies-cardiac defects syndrome (OMIM:616268, 2/5)
- ERCC5 (ERCC excision repair 5, endonuclease): Xeroderma pigmentosum (ORPHA:910, very frequent)
- ACD (ACD shelterin complex subunit and telomerase recruitment factor): Familial melanoma (ORPHA:618, frequent)
- CDK4 (cyclin dependent kinase 4): Familial melanoma (ORPHA:618, frequent)
- MGMT (O-6-methylguanine-DNA methyltransferase): Familial melanoma (ORPHA:618, frequent)
- MITF (melanocyte inducing transcription factor): Familial melanoma (ORPHA:618, frequent)
- OCA2 (OCA2 melanosomal transmembrane protein): Oculocutaneous albinism type 2 (ORPHA:79432, frequent)
- TYRP1 (tyrosinase related protein 1): Oculocutaneous albinism type 3 (ORPHA:79433, frequent)
- ERCC2 (ERCC excision repair 2, TFIIH core complex helicase subunit): trichothiodystrophy 1, photosensitive (OMIM:601675); Xeroderma pigmentosum (ORPHA:910, very frequent)
- ERCC3 (ERCC excision repair 3, TFIIH core complex helicase subunit): xeroderma pigmentosum group B (OMIM:610651); Xeroderma pigmentosum (ORPHA:910, very frequent)
- HPS1 (HPS1 biogenesis of lysosomal organelles complex 3 subunit 1): Hermansky-Pudlak syndrome 1 (OMIM:203300)
- ERCC8 (ERCC excision repair 8, CSA ubiquitin ligase complex subunit): UV-sensitive syndrome 2 (OMIM:614621, 1/1)
- CDKN2A (cyclin dependent kinase inhibitor 2A): Familial melanoma (ORPHA:618, frequent)
- ABCB6 (ATP binding cassette subfamily B member 6 (LAN blood group)): Dyschromatosis universalis hereditaria (ORPHA:241, frequent)
- TP63 (tumor protein p63): Limb-mammary syndrome (ORPHA:69085, very rare); ADULT syndrome (ORPHA:978, very frequent); ADULT syndrome (OMIM:103285)
- RAF1 (Raf-1 proto-oncogene, serine/threonine kinase): Noonan syndrome with multiple lentigines (ORPHA:500, very frequent)
- PPP1CB (protein phosphatase 1 catalytic subunit beta): Noonan syndrome-like disorder with loose anagen hair 2 (OMIM:617506, 1/4)
- UVSSA (UV stimulated scaffold protein A): UV-sensitive syndrome 3 (OMIM:614640)
- POT1 (protection of telomeres 1): Familial melanoma (ORPHA:618, frequent)
- BRAF (B-Raf proto-oncogene, serine/threonine kinase): Noonan syndrome with multiple lentigines (ORPHA:500, very frequent)
- PRKAR1A (protein kinase cAMP-dependent type I regulatory subunit alpha): Carney complex, type 1 (OMIM:160980)
- XPA (XPA, DNA damage recognition and repair factor): Xeroderma pigmentosum (ORPHA:910, very frequent)
- LEF1 (lymphoid enhancer binding factor 1): Ectodermal dysplasia 17 with or without limb malformations (OMIM:621224, 1/12)
- TYR (tyrosinase): Oculocutaneous albinism type 1A (ORPHA:79431, frequent); Oculocutaneous albinism type 1B (ORPHA:79434, very frequent)
- PTPN11 (protein tyrosine phosphatase non-receptor type 11): Noonan syndrome with multiple lentigines (ORPHA:500, very frequent)
- SASH1 (SAM and SH3 domain containing 1): pigmentation defects-palmoplantar keratoderma-skin carcinoma syndrome (OMIM:618373, 1/2)
- SPRED1 (sprouty related EVH1 domain containing 1): Legius syndrome (OMIM:611431, 14/43)
- ERCC4 (ERCC excision repair 4, endonuclease catalytic subunit): xeroderma pigmentosum group F (OMIM:278760, 18/18); Xeroderma pigmentosum (ORPHA:910, very frequent)
- CDKN2B (cyclin dependent kinase inhibitor 2B): Familial melanoma (ORPHA:618, frequent)
- BAP1 (BRCA1 associated deubiquitinase 1): Familial melanoma (ORPHA:618, frequent)
- MC1R (melanocortin 1 receptor): Familial melanoma (ORPHA:618, frequent); Oculocutaneous albinism type 2 (ORPHA:79432, frequent)

Genes in whose patients this phenotype was looked for and not seen (1):
- NF1 : spinal neurofibromatosis (OMIM:162210, 0/3)

Further genes annotated to more specific terms (6):
- KRT5 (keratin 5)
- MLH1 (mutL homolog 1)
- MSH6 (mutS homolog 6)
- POFUT1 (protein O-fucosyltransferase 1)
- POGLUT1 (protein O-glucosyltransferase 1)
- PSENEN (presenilin enhancer, gamma-secretase subunit)
